ZNF174
Homo sapiens, Enrichr library BioPlex 2017

Set type: proteins that physically interact with the named protein or belong to its complex
Resource: http://bioplex.hms.harvard.edu/

Genes (12):
ZNF232, ZSCAN1, ZNF396, ZNF483, ZSCAN32, ZSCAN20, ZNF24, ZNF397, ZKSCAN4, ZNF444, PGBD1, ZNF18
